E2F6 (E2F transcription factor 6) (part 7 of 7)
Homo sapiens, UniBind robust binding sites

Method: ChIP-seq peaks with a well-placed motif match, within 1000 bases of a transcription start site; from most of the collection's experiments

Genes with a site, most supported first, continued:
ENSG00000242411 ENSG00000266907 ZNF471 ZNF470 ZNF470-DT ZNF773 ZNF134 AC010326.3 ENSG00000270804 ZNF417 ENSG00000269476 ZSCAN1 ENSG00000288830 ZNF135 ZSCAN18 LOC124904784 ERVK3-1 ZNF132 ENSG00000269473 FAM110C ALKAL2 ENSG00000228643 LOC105373346 LOC105373352 ENSG00000228799
SNTG2 PXDN MYT1L ENSG00000225234 DCDC2C AC010907.1 ENSG00000224128 AC108025.1 SOX11 AC010729.2 GRASLND LOC124905951 AC007463.1 ENSG00000235665 AC092617.1 ENSG00000242136 ENSG00000244310 IAH1 AC082651.4 AC104794.4 CYS1 ATP6V1C2 KCNF1 FLJ33534 CIMIP5
RNU2-13P RNA5SP85 AC106875.2 AC012456.2 AC113608.2 GACAT3 AC130710.1 AC104623.1 CYRIA OSR1 LINC00954 AC098828.2 RHOB ENSG00000290108 HS1BP3-IT1 GDF7 APOB FKBP1B SF3B6 FAM228A LOC105374328 AC012073.1 POMC ENSG00000289567 SELENOI
ADGRF3 DRC1 OTOF CIMIP2C DPYSL5 TMEM214 AGBL5-AS1 AC013403.2 EMILIN1 CGREF1 ABHD1 PREB TCF23 DNAJC5G ZNF513 FNDC4 SUPT7L SLC4A1AP FOSL2-AS1 SPDYA AC097724.1 ALK AC009301.1 QPCT ENSG00000285925
LINC03063 ENSG00000235009 ARHGEF33 LOC375196 TMEM178A SLC8A1 ENSG00000288992 RNU4-63P HAAO ENSG00000288886 ENSG00000232202 LINC01819 LOC107985876 ZFP36L2 PLEKHH2 DYNC2LI1 ENSG00000224637 PPM1B ENSG00000273106 ENSG00000285542 ENSG00000278957 ENSG00000274520 ENSG00000276229 ENSG00000277809 ENSG00000276048
LINC01833 ENSG00000274547 SIX3 SIX3-AS1 ENSG00000225156 AC093702.1 AC093833.1 AC009236.2 ENSG00000228481 AC016722.1 BCYRN1 STON1-GTF2A1L STON1 ERLEC1 ENSG00000115239 AC008280.3 LOC100129434 ENSG00000271707 AC093159.1 EHBP1-AS1 LINC02579 AC007880.1 ENSG00000280257 MEIS1-AS2 ENSG00000232046
LOC101927661 ARHGAP25 LINC01890 TIA1 TGFA ENSG00000277764 ENSG00000289615 NOTO SMYD5 DCTN1 AC005041.4 ENSG00000233155 TLX2 M1AP TACR1 EVA1A LRRTM1 LINC01815 RNF181 ENSG00000288858 TMEM150A C2orf68 ATOH8 MRPL35 CHMP3-AS1
RMND5A RNF103-CHMP3 LOC100419917 THNSL2 EIF2AK3-AS1 ANKRD36BP2 ZNF2 ENSG00000289685 DUSP2 TMEM127 CIAO1 LMAN2L RNA5SP101 ENSG00000270252 VWA3B AC092675.2 AFF3 AC092667.1 LOC105373508 ENSG00000289077 MIR5696 CREG2 RFX8 IL1R2 IL36R
ENSG00000277527 ENSG00000230690 POU3F3 AC018730.1 LINC01159 MRPS9 MRPS9-AS2 GPR45 AC012360.2 ECRG4 ST6GAL2 SLC5A7 SULT1C2 SH3RF3 ENSG00000259863 AC108463.2 FBLN7 IL1B IL1RN PSD4 ACTR3-AS1 LINC01191 DPP10 DPP10-AS1 ENSG00000236255
INSIG2 LINC01956 AC012363.1 INHBB AC018866.1 LINC01823 CNTNAP5 CNTNAP5-DT AC023347.1 ENSG00000290113 AC012508.1 AC012508.2 LOC105373604 CYP27C1 ENSG00000272789 LINC02572 ENSG00000286957 ENSG00000291116 GPR148 AMER3 LOC124907890 SMIM39 MED15P3 ENSG00000223631 TUBA3D
MIR4784 GRAMD4P8 LYPD1 NCKAP5-AS2 AC092623.1 VDAC2P4 THSD7B HNMT NXPH2 LRP1B LYPD6 RND3 RBM43 CACNB4 AC079790.1 GALNT13 KCNJ3 AC061961.1 MTND2P20 MTCO1P45 RN7SKP281 ENSG00000213189 BAZ2B-AS1 BAZ2B RBMS1
MIR4785 AC009487.1 AC009487.3 ENSG00000226121 DPP4 AC008063.2 AC019197.1 CSRNP3 GALNT3 AC009495.3 NOSTRIN LRP2 ENSG00000214369 AC007405.4 ENSG00000289413 DLX2 DLX2-DT ITGA6 AC078883.2 RAPGEF4 RAPGEF4-AS1 LINC01960 HOXD11 HOXD9 ENSG00000237380
HOXD3 AC009336.1 ZNF385B MIR1258 CERKL NEUROD1 ENSG00000234595 FRZB DUSP19 ZSWIM2 ANKAR INPP1 STAT1 CAVIN2 ENSG00000233766 TMEFF2 MOB4 BOLL KCTD18 AOX1 ENSG00000244301 CASP10 CATSPERT MPP4 CARF
WDR12 NRP2 ENSG00000225216 PPIAP68 ADAM23 FAM237A FASTKD2 MDH1B CRYGD IDH1 IDH1-AS1 ARPC1BP1 ENSG00000237194 ERBB4 PCED1CP ENSG00000289002 RPL37A RPL37A-DT IGFBP2 ENSG00000233143 TNS1 CATIP CATIP-AS2 RNF25 STK36
CYP27A1 WNT6 MIR375 CFAP65-AS1 IHH NHEJ1 PTPRN DES ENSG00000286143 ENSG00000290000 RNF228 SGPP2 KCNE4 DOCK10 COL4A4 COL4A3 SCYGR5 SLC19A3 DAW1 SPHKAP PID1 DNER SLC16A14 SP140L GPR55
AC012507.3 AC019130.1 ECEL1P2 ENSG00000204121 AC068134.2 ECEL1 ENSG00000237126 NGEF ENSG00000178836 SH3BP4 DRC11 MLPH ENSG00000289261 RBM44 ESPNL AC145625.2 TWIST2 ENSG00000220256 GPC1-AS1 AC124862.1 GPR35 ENSG00000276949 KIF1A ENSG00000215023 NEU4
LOC124905349 ENSG00000274269 SNPH TMC2 CPXM1 OXT AVP UBOX5 FASTKD5 ENSG00000288577 ADAM33 AL356414.1 SMOX LINC01433 ADRA1D AL133396.2 PROKR2 LINC00654 CRLS1 MCM8-AS1 FERMT1 BMP2 ENSG00000182621 LAMP5 LAMP5-AS1
PAK5 AL354824.1 SLX4IP AL161938.1 ISM1 SEL1L2 MACROD2 PCSK2 OVOL2 AL160411.1 AL049646.1 RBBP9 RPS19P1 SLC24A3 ENSG00000287430 AL136090.1 RIN2 AL121761.1 ENSG00000280229 INSM1 LINC00237 ENSG00000289431 ENSG00000279082 LINC01726 ENSG00000230400
LOC124904963 ENSG00000230492 AL049651.2 SSTR4 THBD LINC00656 NAPB CST11 AL096677.2 SYNDIG1 VSX1 NINL ZNF337 MIR663A MCTS2 MIR3193 FOXS1 RNU1-94P RNA5SP481 ENSG00000226239 TSPY26P ENSG00000286311 ENSG00000228958 ITCH ENSG00000289720
TP53INP2 MYL9 NDRG3 NNAT AL109614.1 SNORA71E ARHGAP40 SLC32A1 EMILIN3 PTPRT PTPRT-DT IFT52 Z98752.4 AL035447.1 JPH2 SERINC3 RIMS4 ENSG00000283142 LOC101929863 ENSG00000233352 WFDC2 UBE2C ACOT8 ZSWIM3 RPL13P2
CD40 OCSTAMP SLC13A3 AL133520.1 EYA2 SULF2 ENSG00000283529 ENSG00000290421 SPATA2 LINC01273 LINC01270 RIPOR3-AS1 SALL4 LINC01429 LINC01524 TSHZ2 ZNF217 ENSG00000287886 BCAS1 DOK5 CBLN4 CASS4 RTF2 BMP7 LOC112268270
PCK1 RAB22A ENSG00000291067 APCDD1L APCDD1L-DT ENSG00000215440 AL132655.3 ENSG00000276859 ENSG00000276722 ENSG00000274491 ENSG00000275069 AL121917.2 EDN3 AL389889.2 PHACTR3 LOC105372703 MIR3195 MIR1-1HG ENSG00000277496 ENSG00000223669 LINC00659 SLC17A9 BHLHE23 ENSG00000125514 ENSG00000225978
HAR1B ENSG00000274915 AL096828.5 AL096828.1 BIRC7 FLJ16779 CHRNA4 LOC100130587 SRMS TNFRSF6B LIME1 ENSG00000273047 LOC102724159 LOC105377134 RBM11 MIR99AHG AL157359.2 ENSG00000226043 MIR155HG CYYR1 ADAMTS1 ADAMTS5 TIAM1-AS1 EVA1C TCP10L
OLIG1 AP000282.1 DNAJC28 CLIC6 CBR3 ENSG00000214867 CLDN14-AS1 ENSG00000289221 ENSG00000215734 RIPPLY3 AP001407.1 ERG B3GALT5 B3GALT5-AS1 DSCAM FAM3B MX1 ENSG00000184012 ENSG00000227702 LINC00112 LINC00479 RIPK4 ENSG00000289513 AP001619.1 ABCG1
RNA5SP492 RSPH1 RSPH1-DT AP001628.2 AP001046.1 LINC01679 AATBC ENSG00000226543 ENSG00000289546 TRPM2 LRRC3 LRRC3-DT MTND5P1 ENSG00000228709 ENSG00000182912 KRTAP10-3 KRTAP12-5P ENSG00000236382 TSPEAR ENSG00000289144 ITGB2 ITGB2-AS1 LINC00334 BX322557.2 BX322557.1
AP001476.3 SPATC1L ENSG00000228404 S100B ENSG00000289511 FRG1FP ADA2 ATP6V1E1 LINC00528 TUBA8 CLDN5 MIR4761 SCARF2 ENSG00000215493 ENSG00000290981 AC002472.1 LRRC74B ENSG00000206145 ENSG00000290799 CCDC116 MIR130B IGLVV-66 ENSG00000227710 IGLV6-57 IGLV11-55
ENSG00000286129 ZNF280A ENSG00000248409 ENSG00000227755 ENSG00000224277 C22orf15 ENSG00000224334 ENSG00000224806 LOC124905092 ENSG00000182351 ENSG00000271181 LOC105372969 ENSG00000285690 IGLL3P ENSG00000231466 Z97353.2 LINC02554 AL050402.1 ENSG00000224027 MN1 MIR3199-1 MIR3199-2 RNU6-1219P NIPSNAP1 ENSG00000227201
HORMAD2 HORMAD2-AS1 RPL36P17 LOC105372988 SLC35E4 SELENOM ENSG00000285404 RFPL2 SLC5A4-AS1 RTCB TIMP3 SYN3 LARGE1-AS1 LINC01399 HMOX1 APOL6 Z82215.1 LOC100500719 Z80897.2 PVALB Z82185.1 IL2RB POLR2F C22orf23 SOX10
AL022322.1 TMEM184B ENSG00000286144 ENSG00000286440 CBY1 FAM227A RPS19BP1 ENTHD1 GRAP2 ENSG00000289292 CHADL SMIM45 PHETA2 LOC101927344 SERHL A4GALT ENSG00000223843 PARVG UPK3A WNT7B LOC124905134 ENSG00000231711 ENSG00000235159 ENSG00000289044 CELSR1
FP325330.2 TAFA5 NHIP ENSG00000226954 RN7SKP252 LOC105377205 MIR6821 AL022328.1 ENSG00000273137 MAPK11 CR559946.1 TYMP KLHDC7B LINC01986 CHL1 ENSG00000224318 LRRN1 EGOT ARL8B LOC105376944 GRM7 ENSG00000224808 CPNE9 TTLL3 RPUSD3
PRRT3-AS1 PRRT3 AC022007.1 ATP2B2 SLC6A1 ENSG00000287964 PPARG ENSG00000290072 SNORA7A LINC00620 RHBDF1P1 CCDC174 LINC02011 AC090953.2 RFTN1 ENSG00000236380 ZNF385D-AS1 ZNF385D ENSG00000271235 RPEP2 LRRC3B ENSG00000225386 NEK10 AC099535.2 ENSG00000272282
EOMES RBMS3 OSBPL10 ZNF860 CMTM8 AC097639.1 POLE4P1 TRIM71 CCR4 SUSD5 ARPP21 STAC TRANK1 LRRFIP2 ENSG00000290046 GORASP1 TTC21A LOC105377035 CCDC13-AS1 GASK1A RPL18AP9 ENSG00000271192 AC006058.3 MIR138-1 LINC01988
ENSG00000214820 ZNF660 EXOSC7 ZDHHC3 ENSG00000232455 SLC6A20 ENSG00000288720 CCRL2 CCR5AS LTF LRRC2-AS1 LRRC2 CRIPTO AC104304.3 ENSG00000236409 MIR1226 COL7A1 MIR425 USP19 LAMB2 IHO1 C3orf62 GPX1 AMIGO3 UBA7
RBM5 ENSG00000232352 HYAL1 ZMYND10 LOC101928965 RNA5SP131 C3orf18 AC096920.1 GRM2 ABHD14A-ACY1 ABHD14A TWF2-DT PPP2R5CP STAB1 CACNA1D CACNA2D3 RPS15P5 WNT5A WNT5A-AS1 ERC2 DNAH12 ENSG00000213509 AC137936.1 FAM107A PTPRG
CEP15 PTPRG-AS1 FEZF2 CADPS SYNPR PRICKLE2 PRICKLE2-DT TAFA4 TMF1 GPR27 ENSG00000285708 PROK2 LOC105377156 LINC00877 AC112219.2 PDZRN3 PDZRN3-AS1 ENSG00000278934 FAM86DP LINC02018 ZNF717 ROBO1 LINC02050 VGLL3 PPATP1
LINC00506 LOC128031834 EPHA6 LOC124909397 ENSG00000244153 ST3GAL6 ENSG00000239445 COL8A1 ADGRG7 ENSG00000241754 ENSG00000239828 LINC01215 IFT57 HHLA2 DPPA4 ENSG00000289358 ENSG00000241257 PLCXD2 PHLDB2 AC117509.1 TAGLN3 CD200 BOC SIDT1 ENSG00000241529
AC093010.2 ZNF80 TIGIT GAP43 LINC03051 ENSG00000243276 TEX55 UPK1B TMEM39A CFAP91 ENSG00000285585 FSTL1 HCLS1 ILDR1 CASR SLC12A8 ALDH1L1 ALDH1L1-AS2 LOC124909426 LOC105374088 PRR20G LINC01471 ENSG00000282975 MGLL EFCC1
JMJD4P1 COPG1 PIK3R4 RAB6B SLCO2A1 AMOTL2 KY EPHB1 AC016931.1 SOX14 LINC01391 RBP1 CLSTN2 SPSB4 RPL31P21 AC117383.1 RNF7 ENSG00000285558 ZIC4 ZIC1 AGTR1 TM4SF1 ENSG00000239408 WDR70P1 ENSG00000282502
WWTR1 WWTR1-AS1 ENSG00000240477 IGSF10 AC104472.1 KCNAB1 PTX3 VEPH1 SLC66A1LP MLF1-DT RARRES1 LOC100287290 BRD7P2 SPTSSB SLITRK3 LINC01322 AC069243.1 ENSG00000206120 ACTRT3 AC078802.1 CLDN11 ENSG00000285218 SLC7A14 LOC102724479 ENSG00000234717
GHSR NAP1L5P1 PIK3CA-DT MTHFD2P7 NDUFB5 MRPL47 ENSG00000288698 PEX5L AC125613.1 SOX2 ENSG00000289435 ENSG00000289859 MAP6D1 ECE2 CHRD DGKG LINC02052 ENSG00000283390 RNU6-1105P GPS2P2 SNORD2 LPP LPP-AS2 P3H2 P3H2-AS1
CLDN1 IL1RAP FGF12 MB21D2 ENSG00000232874 RNU6-25P LOC124909475 APOD SDHAP1 LINC00885 ENSG00000289219 PIGZ BDH1 RPL36P7 SDHAP4 LRCH3 RNU6-621P ENSG00000250238 TMEM271 NEUID RNF212 AC092535.4 ENSG00000215367 AC078852.2 NKX1-1
AC147067.2 MIR4800 ENSG00000248155 DOK7 FAM86EP ENSG00000253917 ENSG00000284727 ENSG00000290888 CYTL1 CRMP1 AC113615.1 ENSG00000288588 ENSG00000284847 SORCS2 AFAP1-AS1 MIR95 GMPSP1 SH3TC1 HTRA3 GPR78 CPZ ENSG00000258507 HMX1 LOC105369250 ENSG00000250573
ENSG00000287778 CC2D2A CD38 PROM1 FAM184B KCNIP4 ENSG00000250039 ADGRA3 LOC105374524 SOD3 LGI2 SLC34A2 PCDH7 ENSG00000286596 ENSG00000248215 ENSG00000261761 AC098680.2 LOC105374409 LINC02265 CHRNA9 RBM47 NSUN7 ENSG00000287182 UCHL1 UCHL1-DT
LIMCH1 PHOX2B-AS1 LINC00682 ENSG00000285454 BEND4 GABRA4 CORIN ZAR1 OCIAD2 CWH43 SPATA18 AC104066.4 PDGFRA KDR AC021220.2 ARL9 SPMAP2L HOPX ADGRL3 LINC02232 UBA6 UBA6-DT FTLP10 AC021146.12 ENAM-AS1
SLC4A4 CXCL6 PF4V1 CXCL5 ENSG00000287037 AREG BTC PARM1 ART3 CXCL10 SOWAHB RPL7P17 FRAS1 ANXA3 PRDM8 PRDM8-AS1 BMP3 PRKG2 ENSG00000272677 NKX6-1 ARHGAP24 DMP1-AS1 MEPE CCSER1 GRID2
ENSG00000248511 UNC5C ENSG00000271474 DDIT4L DDIT4L-AS1 ENSG00000248740 NPNT TBCK AIMP1 DKK2 SGMS2 COL25A1 COL25A1-DT ENSG00000249465 PITX2 AC106864.1 ANK2-AS1 ANK2 ARSJ TRAM1L1 GTF2IP12 ENSG00000291203 PRDM5 NDNF ENSG00000250344
SMIM43 PP12613 BBS7 BBS7-DT AC108075.1 AC133530.1 FAT4 ENSG00000248491 AC097462.3 AC093591.2 LINC03140 ENSG00000251345 AC018680.1 SLC7A11-AS1 ENSG00000248795 MGARP MGST2 ENSG00000201533 MGAT4D ENSG00000280262 RNF150 ENSG00000245112 HHIP HHIP-AS1 SMAD1
ZNF827 AC097372.1 AC092435.3 EDNRA LRBA-AS1 ENSG00000251455 AC112242.2 NPY2R ENSG00000250538 MAP9 GUCY1A1 PDGFC ENSG00000250622 GLRB GRIA2 NPY5R FAM218A TRIM60 CPE TLL1 SPOCK3 ENSG00000229204 AC079768.2 ENSG00000286039 ENSG00000289179
GPM6A VEGFC AGA-DT LINC01098 AC108169.1 ENSG00000177822 AC108142.1 WWC2-AS1 STOX2 MIR3945HG ENSG00000279460 AC093824.2 RNU6-1055P F11-AS1 MTNR1A ENSG00000272297 AC108865.1 ZFP42 RNU6-173P ENSG00000249378 ENSG00000289879 PLEKHG4B LRRC14B AC021087.4 TPPP
ENSG00000289088 ZDHHC11B LOC124906471 ENSG00000248949 AC126768.1 AC126768.2 ENSG00000275733 ENSG00000186493 ENSG00000289075 IRX1 LOC105374625 AC010634.1 ENSG00000250529 ADAMTS16 ADAMTS16-DT ENSG00000285689 ENSG00000290510 CFAP90 AC116361.1 LINC02199 ENSG00000279450 CTNND2 FBXL7 MARCHF11 RETREG1
RETREG1-AS1 AC022113.1 LINC02111 H3P20 ENSG00000214132 CDH18-AS1 GUSBP1 CDH12 CDH10 AC008825.1 ENSG00000259786 ENSG00000270495 CDH6 AC022447.2 SLC45A2 SPEF2 UGT3A1 UGT3A2 GDNF ENSG00000248587 EGFLAM EGFLAM-AS5 AIG1P1 AC008964.1 FYB1
PRELID3BP5 AC008875.1 ENSG00000251131 NIM1K CCL28 FGF10 HCN1 EMB PARP8 ENSG00000289056 AC008808.2 AC008808.1 LINC02106 PELO ITGA1 ITGA2 ITGA2-AS1 NDUFS4 LINC02105 ENSG00000249069 ESM1 ANKRD55 ENSG00000248727 LNCBRM PLK2
PDE4D RNF180 RGS7BP SREK1IP1 CWC27 CDK7 MARVELD2 OCLN BDP1 CARTPT ENSG00000251108 TMEM171 ENSG00000249149 ENSG00000247993 ARHGEF28 LINC01332 FAM169A ENSG00000271714 AC116337.4 ANKDD1B SV2C ENSG00000248127 CRHBP ZBED3 ZBED3-AS1
PDE8B OTP DMGDH BHMT2 BHMT MTX3 THBS4 THBS4-AS1 ANKRD34B RASGRF2 ENSG00000251450 CKMT2 ACOT12 ENSG00000205464 XRCC4 TMEM167A HAPLN1 EDIL3 EDIL3-DT COX7C AC008539.1 ENSG00000245526 ENSG00000289008 LUCAT1 NR2F1
ENSG00000278905 ENSG00000287180 POU5F2 AC108102.1 ENSG00000250362 FABP5P5 YTHDF1P1 FAM174A FAM174A-DT SLCO4C1 PSMC1P5 EFNA5 TSSK1B KCNN2 TICAM2 ENSG00000249249 CDO1 LVRN LOC102467226 LOX SNCAIP ENSG00000272139 PRDM6 PRDM6-AS1 ENSG00000242814
LINC02240 GRAMD2B ALDH7A1 MEGF10 MEGF10-DT FBN2 ADAMTS19 ENSG00000249421 MEIKIN ACSL6-AS1 TH2LCRR CCNI2 SOWAHA GDF9 UQCRQ ENSG00000288758 FSTL4 C5orf15 ENSG00000250564 LINC01843 EPIST AC008406.2 AC034206.1 CXCL14 SLC25A48
ENSG00000223539 TGFBI SMIM32 TRPC7 REEP2 ETF1 ENSG00000289155 SNORA74D PROB1 DNAJC18 ECSCR ENSG00000279686 STING1 AC008667.3 AC008667.4 PSD2 NRG2 PFDN1 MIR6831 CD14 VTRNA1-2 PCDHA11 PCDHA13 ENSG00000278901 PCDHAC2
AC010223.1 ENSG00000288892 PCDHB1 PCDHB2 PCDHB1-AS1 AC005618.1 PCDHGA3 PCDHGA4 PCDHGA5 PCDHGA10 PCDHGA11 PCDHGA12 PCDHGB9P PCDHGC3 RN7SL68P PCDHGC4 SH3RF2 GRXCR2 POU4F3 PPP2R2B DPYSL3 C5orf46 HTR4 ENSG00000249669 CSNK1A1
ARHGEF37 PDE6A PDGFRB CDX1 SLC6A7 ARSI NDST1 ZNF300P1 GPX3 GLRA1 GRIA1 MFAP3 FAM114A2 HAND1 MRPL22 AC008676.1 NIPAL4 ENSG00000285868 ENSG00000279204 ADRA1B TTC1 CCNJL MIR146A GABRB2 GABRA1
ENSG00000250114 TENM2 ENSG00000254297 FBLL1 AC011389.2 SLIT3 SPDL1 LOC100128059 RANBP17 ENSG00000253213 TLX3 ENSG00000275038 LOC105377727 ENSG00000253445 LOC105377730 ENSG00000289170 NKX2-5 ENSG00000289493 CPEB4 MSX2 ENSG00000251670 MIR4634 NIFKP2 DRD1 HRH2
ENSG00000289731 ENSG00000290935 SIMC1 ARL10 LINC01574 RGS14 DDX41 AC106795.5 ZFP2 ZNF454 GRM6 ZNF879 ADAMTS2 ENSG00000285865 MAPK9 SCGB3A1 LOC100420514 RPL13P10 ENSG00000250900 TRIM52 ENSG00000248275 IRF4 AL357054.4 FOXQ1 ENSG00000261730
FOXC1 ENSG00000229282 LINC02525 FAM50B ENSG00000217135 FAM217A TEX56P DDERMMAL RPP40 NRN1 F13A1 AL031123.5 AL136361.1 AL139095.5 ENSG00000238221 DSP DSP-AS1 ENSG00000219294 AL138885.2 AL138885.3 GCNT2 GCM2 ENSG00000235051 NEDD9 AL157373.2
LOC100130357 ENSG00000289863 STMND1 RBM24 ENSG00000287559 ENSG00000288812 NHLRC1 ENSG00000289097 RNF144B ID4 BOLA2P3 ENSG00000260455 DCDC2 KAAG1 ENSG00000288851 RIPOR2 LOC105374981 ASS1P1 ENSG00000219682 SLC17A2 H3C1 H3C3 ENSG00000291336 H2AC7 H2BC7
ENSG00000282988 H3C6 H4C6 H4C7 H3C8 H2AC10P H2BC10 ENSG00000290789 BTN2A2 VN1R12P ZNF204P ENSG00000270666 AL009179.3 ENSG00000218069 H4C11 H4C13 AL358933.1 ZSCAN16-AS1 ENSG00000226314 NKAPL ZSCAN26 ENSG00000276302 ENSG00000231162 SCAND3 SCAND3-AS1
COX8CP1 ENSG00000287279 ENSG00000204709 OR2P1P HLA-F-AS1 ENSG00000227758 ENSG00000273340 HLA-H ENSG00000230521 HLA-A ENSG00000227766 HCG9 HLA-J ENSG00000237669 RNF39 TRIM15 IER3 SFTA2 ENSG00000233529 PSORS1C2 POLR2LP1 POU5F1 ENSG00000255899 HLA-C ENSG00000288813
HLA-B ENSG00000271581 ENSG00000256851 ATP6V1G2-DDX39B TNF LY6G5C VWA7 HSPA1A HSPA1L SLC44A4 TNXB MIR6833 LINC03219 ENSG00000289559 HLA-DPA1 VPS52 RPS18 KIFC1 LINC00336 LEMD2 LINC01016 KRT18P9 SCUBE3 ENSG00000288747 CLPS
SLC26A8 MAPK13 PNPLA1 STK38 RNU1-88P ENSG00000287891 PI16 TBC1D22B TMEM217 TMEM217B ZFAND3 ZFAND3-DT GLP1R KCNK17 KIF6 LRFN2 ADCY10P1 AL031778.1 TREML2 NCR2 ENSG00000280371 LINC01276 MDFI ENSG00000124593 FRS3
PRICKLE4 C6orf132 CIMIP3 UBR2 PEX39 PPP2R5D PPP2R5D-DT MRPL2 KLC4 SLC22A7 AL136131.2 LINC01512 LOC124901321 ENSG00000231881 MYMX SPATS1 ENSG00000286417 CLIC5 ENPP4 AL035701.1 PLA2G7 C6orf141 CRISP2 GSTA5 ENSG00000219163
LRRC1-DT LRRC1 SACK1B HMGCLL1 ENSG00000216687 KHDRBS2 RNU6-411P OGFRL1 LINC00472 RIMS1 CGAS COL12A1 LINC02540 HTR1B LCA5 AL391840.3 ELOVL4 LOC124901351 LINC02542 SNAP91 RIPPLY2 AL139232.1 CYB5R4 SNORD50B HTR1E
ENSG00000213204 CFAP206 RNU6-444P AKIRIN2 CNR1 SRSF12 UBE2J1 EPHA7 ENSG00000287683 ENSG00000289081 FUT9 FUT9-DT ENSG00000283010 ENSG00000289501 TSTD3P MCHR2 MCHR2-AS1 SIM1 GRIK2 AL356859.1 ENSG00000224987 MTHFD2P3 SNORA73 OSTM1-AS1 AFG1L
GPR6 ENSG00000213150 TRAF3IP2 LAMA4 HS3ST5 RWDD1 ENSG00000289304 ZUP1 FAM162B RFX6 VGLL2 ENSG00000287253 CLVS2 AL591428.1 TRDN NKAIN2 RSPO3 MTCL3 ENSG00000255330 ARHGAP18 ENSG00000289262 CCN2 LINC01013 MOXD1 EYA4
SLC2A12 ENSG00000287413 HBS1L LOC124901405 RPL7AP37 IL20RA IFNGR1 OLIG3 AL591468.2 NHSL1 ECT2L AL031772.1 LINC01625 ENSG00000236822 ENSG00000217612 ADGB ADGB-DT SASH1 UST AL031056.2 RAET1G PLEKHG1 AL450344.3 ESR1 SYNE1
LINC02840 RGS17 AL590867.1 OPRM1 RPL31P29 TIAM2 ENSG00000287092 ENSG00000289830 SYNJ2-IT1 AL139330.1 AMZ2P2 AL627422.2 LOC102724087 Z97205.2 ENSG00000288648 ENSG00000112541 TBXT LNCDAT ENSG00000280991 ENSG00000213536 PRR18 RAMACL ENSG00000291286 LINC02538 AFDN
KIF25 ENSG00000229921 AL606970.5 AL606970.2 SMOC2 AL109924.4 THBS2 AL009176.1 AL049612.1 LOC102724511 LOC105378153 ENSG00000288970 AL031259.1 AC093627.3 ENSG00000248767 LOC442497 AC147651.3 UNCX AC093734.1 LOC105375303 ENSG00000205971 AC104129.1 MIR4655 ENSG00000271163 LOC107986760
AC073316.1 ENSG00000287541 MMD2 RBAKDN CCZ1 GRID2IP ZDHHC4 ZNF853 AC073343.2 LOC107986763 AC007128.2 THSD7A ENSG00000271253 AHR LOC101927609 ENSG00000283321 TWIST1 TMEM196 ITGB8-AS1 RAPGEF5 STEAP1B-AS1 AC005082.1 AC005082.2 NPY AC003093.1
ENSG00000290106 SNX10-AS1 HOXA1 HOTAIRM1 ENSG00000276528 ENSG00000253552 HOXA4 HOXA3 HOXA5 HOXA6 HOXA-AS3 AC004080.4 HOXA9 HOXA10-AS MIR196B ENSG00000278020 ENSG00000278592 AC004080.2 HOXA13 ENSG00000277553 AC004080.17 EVX1-AS ENSG00000213783 ENSG00000224322 JAZF1
ENSG00000234336 CREB5 AC005013.1 TRIL CPVL CHN2 AC004593.2 PRR15 ENSG00000223813 ENSG00000225264 DPY19L2P3 ENSG00000227014 FKBP14 PDE1C ENSG00000229358 ENSG00000228015 BMPER AC009531.1 TRGV11 ENSG00000231916 AC006033.2 TRGV7 AMPH VPS41 ENSG00000106540
AC004837.3 INHBA ENSG00000290065 LOC124901619 AC017116.1 ELK1P1 SEPTIN7P2 ENSG00000291208 IGFBP1 IGFBP3 ZPBP ENSG00000287521 DDC-AS1 AC005999.2 POM121L12 LINC01446 ENSG00000213673 VSTM2A EGFR MRPS17 ENSG00000227491 GUSBP12 SAPCD2P4 ENSG00000213645 ZNF736
ENSG00000232727 HNRNPCP7 LOC441239 AC073210.3 LINC00174 LINC03011 GALNT17 PMS2P7 STAG3L3 AC005089.1 CLDN3 CLDN4 AC211433.2 RCC1L PMS2P3 SNORA14A STYXL1 MDH2 SRRM3 CCDC146 ENSG00000214439 ENSG00000291121 MAGI2-AS3 MAGI2 GNAI1
CACNA2D1 PCLO SEMA3E SEMA3D ENSG00000227785 ABCB1 RUNDC3B STEAP4 ENSG00000228928 LRRD1 VPS50 CALCR TFPI2 ENSG00000234695 GNG11 COL1A2 PPP1R9A DLX6 DLX5 ENSG00000284627 CCZ1P1 ENSG00000284707 BHLHA15 GJC3 AC004522.3
ZSCAN21 GAL3ST4 ENSG00000292277 NYAP1 AC092849.3 SAP25 LRCH4 TFR2 MUC12-AS1 NAT16 MOGAT3 DGAT2L7P LNCPRESS1 COL26A1 ENSG00000278586 PRKRIP1 ENSG00000290830 POLR2J3-UPK3BL2 POLR2J3 NFE4 DPY19L2P2 PMPCB LHFPL3 CTB-30L5.1 ENSG00000233705
ENSG00000287011 ENSG00000223646 WNT2 LINC02476 KCND2 CPED1 WNT16 PTPRZ1 FEZF1-AS1 TMEM229A AC006148.1 LRRC4 GARIN1B ATP6V1F FLNC-AS1 KCP ENSG00000242162 TSPAN33 SMO AC011005.4 MIR182 ZC3HC1 KLHDC10 ENSG00000277269 AC008264.2
PLXNA4 LRGUK ENSG00000290805 RNU6-1154P CHRM2 PTN DGKI ENSG00000289438 LOC124900243 ATP6V0A4 TMEM213 ZC3HAV1L RAB19 DENND2A ENSG00000285904 RN7SL771P TMEM178B DENND11 ENSG00000242736 TRBV7-1 TRBV28 TRBJ2-1 TRBJ2-2 TRBJ2-2P TRBJ2-3
TRBJ2-4 TRBJ2-5 TRBJ2-6 TRBJ2-7 AC245427.1 TMEM139 GHET1 ZNF777 AC004877.1 RARRES2 GIMAP2 GIMAP5 TMEM176A TMEM176B AOC1 NUB1 WDR86 CRYGN ENSG00000290095 AC006348.1 DPP6 ENSG00000217825 AC099552.3 AC099552.5 ENSG00000289248
LOC105375587 LOC105375589 AC008060.4 CNPY1 AC008060.2 MNX1-AS2 ENSG00000229365 LOC101927914 LOC105375614 DYNC2I1 VIPR2 ENSG00000229435 ZNF596 ENSG00000223508 AC004908.2 DLGAP2 LOC401442 AC026950.2 AC100810.3 MIR3674 ENSG00000289473 CSMD1 LOC124902045 AC018398.1 MIR8055
MIR4659A ENSG00000250752 RN7SL178P ENSG00000254091 TNKS MIR124-1HG MIR124-1 AC023385.1 C8orf74 SOX7 SOX7-AS1 XKR6 TDH LOC105379242 GATA4 FAM86B1 AC145124.1 ENSG00000284746 ENSG00000284724 SGCZ MTMR7 PDGFRL AC023403.1 GFRA2 LGI3
PHYHIP ENSG00000253125 AC105046.2 PEBP4-AS1 TNFRSF10C ENSG00000289584 LOXL2-AS1 NEFM AF106564.1 AC107373.2 NEFL MIR6876 PNMA2 ADRA1A CLU SCARA3 AC084262.1 DCTN6 DCTN6-DT RBPMS AC068672.3 NRG1 ENSG00000247134 UNC5D LINC01605
ENSG00000254111 AC137579.1 ENSG00000285880 ADRB3 PLPP5 LINC03042 AC069120.1 HTRA4 ZMAT4 SFRP1 AC009630.4 NKX6-3 ENSG00000289921 PLAT RNA5SP531 ENSG00000253688 CLXN ENSG00000286878 SNTG1 ENSG00000289095 ENSG00000254314 ALKAL1 RB1CC1 ENSG00000288818 OPRK1
AC113194.1 ENSG00000274310 SDR16C5 PENK PENK-AS1 ENSG00000253821 AC105150.1 AC068389.2 AC113143.3 CLVS1 AC120042.1 TTPA MIR124-2HG BHLHE22 BHLHE22-AS1 CYP7B1 AC104232.3 ENSG00000285655 ADHFE1 ENSG00000285791 AC009879.4 PPP1R42 SULF1 EYA1 ENSG00000250979
KCNB2 SBSPON AC111149.1 CRISPLD1 ZFHX4 ZFHX4-AS1 ENSG00000253919 IL7 ENSG00000285744 LOC124901966 MIR5708 ENSG00000290914 IMPA1 RALYL RBIS WWP1 WWP1-AS1 AC037450.1 MMP16 ENSG00000253553 AC010834.1 CDH17 ENSG00000261437 ESRP1 UQCRB
UQCRB-AS1 SDC2 TSPYL5 RPS23P1 NIPAL2 ENSG00000253415 RGS22 FBXO43 SNX31 LOC100419977 GRHL2 NCALD FZD6 LOC105369147 ENSG00000253477 RIMS2 ENSG00000285982 DCSTAMP SLC16A14P1 AC027031.1 RSPO2 PKHD1L1 KCNV1 AC027451.1 SLC30A8
SAMD12 ENSG00000281641 TNFRSF11B CCN3 DEPTOR ENSG00000245330 COL14A1 ENSG00000250290 SNTB1 ENSG00000272502 HAS2-AS1 HAS2 AC135166.1 MTSS1 NSMCE2 WASHC5 AC024681.2 CASC11 LINC02912 ADCY8 KCNQ3 COL22A1 KCNK9 AC025839.1 LY6K
ENSG00000253196 LY6L LY6H AC067930.1 ZNF623 PARP10 WDR97 AC233992.1 MIR6848 CATSPERQ ZFTRAF1 AC084125.4 ENSG00000290885 AF186192.3 DDX11L5 DOCK8-AS1 DMRT1 AL353614.1 LINC01231 RFX3 ENSG00000288963 GLIS3 ENSG00000228322 SPATA6L INSL6
GLDC MAHAC LINC02851 PTPRD-AS1 AKAP8P1 ENSG00000275130 AL353595.1 ENSG00000289969 AL137017.1 CER1 CNTLN ADAMTSL1 MLLT3 MIR31HG ENSG00000235108 MTAP ENSG00000264545 CDKN2A CDKN2B-AS1 AL449423.1 CDKN2B DMRTA1 ELAVL2 AL161628.1 TUSC1
TEK LINGO2 AL162388.2 ENSG00000280683 TMEM215 B4GALT1 CHMP5 NOL6 DNAI1 FAM219A DCTN3 UNC13B MIR6853 GBA2 RGP1 MIR4540 ENSG00000250850 PAX5 ENSG00000187988 FBXO10 ENSG00000233111 RNU7-124P ENSG00000180071 ENSG00000204860 ENSG00000229273
GLIDR LOC105376060 LOC107984035 ENSG00000236816 PIP5K1B PRKACG BANCR ENTREP1 MAMDC2 TRPM3 CEMIP2 PCSK5 FOXB2 GNA14 TLE1 TLE1-DT RASEF AL499602.1 FRMD3-AS1 FRMD3 NTRK2 AL161447.2 GAS1RR ENSG00000238110 SHC3
LINC01501 DIRAS2 LINC02957 LINC00484 SPTLC1 ENSG00000226668 ENSG00000291169 FGD3 ENSG00000204352 ENSG00000290685 BARX1 BARX1-DT SLC71A2 FBP1 ENSG00000225194 HSD17B3-AS1 AL589843.1 SLC71A3P ENSG00000235494 FOXE1 HEMGN AL354726.1 PLPPR1 ZNF189 MRPL50
GRIN3A ENSG00000289227 RALGAPA1P1 AL359552.1 ENSG00000226825 PTPN3 PALM2AKAP2 SVEP1 LPAR1 PTGR1 ENSG00000250068 SLC46A2 ZFP37 COL27A1 AKNA ENSG00000271214 TNC PAPPA ENSG00000226604 BRINP1 TRAF1 GSN-AS1 STOM LOC102723324 DAB2IP
MIR600 LHX2-AS1 ADGRD2 OLFML2A AL356309.2 ANGPTL2 TTC16 ENG ENSG00000234771 URM1 MIR219A2HG MIR219B MIR219A2 ENSG00000234705 ENSG00000179082 ENSG00000236146 PTGES MIR6855 HMCN2 LOC128092248 PRRT1B NTNG2 CFAP77 AK8 SPACA9
CEL SARDH BRD3OS COL5A1 OBP2A LINC01502 PAEPP1 LOC107987142 LHX3 CCDC183 LCNL1 AL807752.2 SSNA1 ANAPC2 RNF229 PNPLA7 CACNA1B-AS2 MT-TV MT-RNR2 MT-ND1 MT-TL1 MT-CO1 MT-TW MT-TA MT-TN
MT-TC MT-TY MT-ND3 MT-ND4 MT-TG MT-TR MT-ND4L MT-ND5 MT-TH MT-TS2 MT-TL2 MT-ND6 MT-CYB MT-TE MT-TT MT-TP AL683807.2 ENSG00000169084 ZBED1 MXRA5 ENSG00000285679 FAM9A SHROOM2 FRMPD4 EGFL6
GPM6B PIR NHS ADGRG2 MAP7D2 CNKSR2 LOC124905258 PTCHD1 SAT1 SAT1-DT LOC127933115 ENSG00000233243 MAGEB2 MAGEB1 NR0B1 ENSG00000230227 ENSG00000235510 FTHL18P AL121578.3 SRPX LOC124905176 ENSG00000289068 AL592164.1 ENSG00000289122 LINC03053
ATP6AP2 CXorf38 ENSG00000223714 ENSG00000237206 AL023574.1 MAOB KDM6A ENSG00000237782 ENSG00000270069 ENSG00000231566 CHST7 SLC9A7 ENSG00000288759 CDK16 ZNF81 ZNF182 SPACA5 SSX5 LOC100420083 ERAS GRIPAP1 TFE3 PRAF2 GAGE10 DGKK
AL158055.1 AC233976.1 EZHIP CENPVL3 GSPT2 XAGE2 FAM156A TSPYL2 KDM5C HSD17B10 PFKFB1 MIR4536-2 MIR4536-1 USP51 ENSG00000227486 LINC01278 MIR1468 ENSG00000228158 AL034397.2 EDA2R AR ENSG00000172186 OTUD6A LOC105373244 SLC7A3
NHSL2 RPS4X NAP1L6P NAP1L2 CDX4 JPX ENSG00000274430 ENSG00000276784 SLC16A2 ABCB7 ZDHHC15 ENSG00000215105 PBDC1 MAGEE1 SPRYD7P1 FGF16 LPAR4 TBX22 TENT5D CHMP1B2P AL391294.1 RPS6KA6 LOC124905233 PABPC5 PABPC5-AS1
DIAPH2 PCDH19 TSPAN6 XKRX ENSG00000231643 ARMCX1 ARMCX2 AL035427.1 AL035427.2 GPRASP2 TCEAL7 BEX3 Z69733.1 TCEAL4 TCEAL3 TMSB15B ENSG00000231728 H2BW2 ESX1 IL1RAPL2 NRK ENSG00000204053 NCBP2L LOC101928335 PSMD10
ATG4A COL4A5 COL4A6 ENSG00000237863 NXT2 ENSG00000289870 CHRDL1 PAK3 TRPC5 SSU72P1 ENSG00000230502 TNPO3P1 HTR2C RBMXL3 LUZP4 PLS3 PLS3-AS1 DANT2 BX119904.2 KIAA1210 SEPTIN6 ENSG00000279601 ENSG00000282933 RHOXF1P2 RHOXF1P1
ENSG00000101883 NKAPP1 TMEM255A ENSG00000232054 DCAF12L2 DCAF12L1 LOC105373334 BCORL1 RAB33A ENSG00000274775 ENSG00000290740 MBNL3 GPC4 MIR503 ENSG00000223749 MIR424 MOSPD1 ENSG00000236491 CROCCP1 CT45A1 FHL1 SNORD61 GPR101 ZIC3 Z96074.1
FGF13-AS1 ENSG00000232549 SOX3 SLITRK4 SLITRK2 AFF2 AC002368.1 GPR50-AS1 NAB1P1 PRRG3 GABRA3 PNMA6F ATP2B3 ENSG00000260081 CCNQ KRT18P48 PNCK SRPK3 ENSG00000284987 RENBP HCFC1-AS1 CLIC2 ZFY AC006157.1 TBL1Y
AMELY PRKY ENSG00000289826 DDX3Y DPPA2P1 TMSB4Y ENSG00000290853 ENSG00000241859 NLGN4Y TTTY14 EIF1AY TTTY10
